Organism: Xenopus tropicalis
Source: Alliance of Genome Resources disease annotations
Evidence codes: IEA electronic annotation

Associated genes (1):
- pou4f3 (POU class 4 homeobox 3): implicated via orthology, IEA based on POU4F3 (Hsa), Pou4f3 (Mmu)

Disease: autosomal dominant nonsyndromic deafness 15
An autosomal dominant nonsyndromic deafness that is characterized by postlingual onset with high frequency progressive hearing loss and has material basis in mutation in the POU4F3 gene on chromosome 5q32.
Identifier: DOID:0110546
Synonyms: autosomal dominant deafness 15; autosomal dominant deafness 52; autosomal dominant nonsyndromic deafness 52; AUTOSOMAL DOMINANT NONSYNDROMIC HEARING LOSS 15; DEAFNESS, AUTOSOMAL DOMINANT 42; DFNA15
Parent terms: is a autosomal dominant nonsyndromic deafness
